Gene set: PMC2747343__F1
Species: Homo sapiens
Database: Harmonizome dataset PFOCR Pathway Figure Associations 2024
Description: Ingenuity pathway analysis shows 17 genes from the 180 genes associated with the NF-E2-related factor-2 (NRF-2)-mediated oxidative stress response pathway (Pathway Figure Optical Character Recognition, )
Study: PMC2747343
Link: https://pfocr.wikipathways.org/figures/PMC2747343__F1.html
Set type: pathway
Association: protein-pathway associations extracted from figures in published literature
Measurement: association by literature curation

Genes (16):
- AKR1A1 (aldo-keto reductase family 1 member A1)
- AOX1 (aldehyde oxidase 1)
- ATF4 (activating transcription factor 4)
- CAT (catalase)
- CBR1 (carbonyl reductase 1)
- CCT7 (chaperonin containing TCP1 subunit 7)
- CP (ceruloplasmin)
- DNAJC3 (DnaJ heat shock protein family (Hsp40) member C3)
- FTL (ferritin light chain)
- GSTK1 (glutathione S-transferase kappa 1)
- GSTP1 (glutathione S-transferase pi 1)
- HSPB8 (heat shock protein family B (small) member 8)
- JUN (Jun proto-oncogene, AP-1 transcription factor subunit)
- PROX1 (prospero homeobox 1)
- PXN (paxillin)
- SOD1 (superoxide dismutase 1)
